Transcription factor: ZNF568 (zinc finger protein 568)
Species: Homo sapiens
Database: ChEA3 tissue library, skin
Content: genes co-expressed with the factor in samples of this tissue

Co-expressed genes (300):
CYP3A43, FRRS1L, ATP1A4, BCL2L15, ZNF713, SPIB, TCF23, HAMP, NPFFR1, SVOP, ZNF382, OR51E2, LGSN, AC110926.4, MORN3, NLRP12, SCIMP, IYD, C1orf167, MEFV, FFAR4, F2RL3, FCAR, CTD-2521M24.4, PDCD6IPP2,
CFAP97D1, C5AR2, SAG, NCMAP, CHRNB4, GPR82, LINC03042, STRC, RP11-270M14.1, CRX, STMND1, MOBP, LILRA2, RP11-15G8.1, KCNG4, CA5A, TMEM266, TERB1, RP11-586D19.1, FCRL2, PDE4C, CEACAM22P, SLC26A8, RPS6P20, AC016712.1,
ABHD1, RP11-566K19.12, CYP1A2, DAND5, MYT1L, PLEKHD1, ZNF774, KBTBD12, MDS2, ANKRD62, OR13I1P, TMPRSS11BNL, LY9, PTCHD1, RP11-307A17.2, RP11-77H9.1, FAM227A, MTCO1P25, CDC20B, SCN11A, RP11-809N15.3, CATSPERG, MRPS17P1, PTGES3L, CTCFL,
RP5-1000K24.2, AP006285.1, AP006285.2, SLC28A2, IZUMO2, KIF6, IZUMO1, WDR31, PSPN, MTFMT, SRARP, AC156455.2, KCNK3, TPTE2P2, ATP1B4, IL12RB1, ZNF385C, ACBD7, TTC16, TLR10, USHBP1, BNIP3P37, POLN, TMEM213, CYP17A1,
HCAR1, BEND2, PRND, FAM186A, CCDC198, NMNAT1, VSIG1, ACSL6, RP11-390M11.1, RP11-229P13.2, PRR27, AAMDC, PDE6A, SYT5, RP11-169L17.3, AC005176.2, NR1I3, ADRA1A, ZNF556, RP11-624J6.2, NWD1, ZNF835, RP11-1016B18.1, AC019109.1, WNT9B,
ZNF674, ZBTB8B, GP2, RHBG, CABP4, NIBAN3, BNIP3P28, DGKB, SCN3B, RP11-44F14.1, ZNF554, RP11-58E21.1, ZNF383, CFAP74, PRR19, ADAM29, ABCC13, ZNF665, AGXT, OTUD6A, SLC25A34, AC073065.3, MSANTD1, RP11-804M7.1, SULT2A1,
DACT3, PKD1L2, CDH7, YWHAQP5, ZIM3, CTB-167G5.6, A1BG, NYAP2, ADGRD2, TRAPPC2, ZNF154, DMBT1L1, WBP2NL, CTC-281F24.3, SLC11A1, ONECUT3, CLNK, KIR3DX1, ASB18, NOS2P3, CHST6, TSLIG3C, CTB-134H23.3, RP11-153I24.5, CTRC,
C8orf34, ACOXL, KLB, ACTG1P9, RP11-266L9.1, TMEM130, KCNE1, PDZD7, KLRK1, CMB9-22P13.1, RP11-362F19.2, OPRM1, DFFB, CATIP, TMEM105, C2orf81, ZNF969P, ZNF843, BCLAF3, NUGGC, CFAP92, HMGB1P8, AP4S1, RSPH10B2, C2orf92,
ZNF169, CCDC27, Z97634.3, SLC19A3, SLC36A2, RBM22P2, ATP6V0D2, AC111200.2, PRSS40A, GRM6, ZIK1P1, GOLGA6L22, IAPP, SLC52A1, ZNF785, AGBL4, SV2C, FBXL18, FAM9B, FAM153CP, TMC2, SLAMF6, SLC13A5, SLC12A3, LILRB1,
SWSAP1, CD300LG, SERPINA10, TAS2R4, BRDT, OLA1P2, GALR1, ZNF19, HSD17B13, PLA2G2C, SNTG1, KCNA7, LRRD1, PPP5D1P, TMEM78, TBC1D27P, RP11-209M4.1, RP11-124D2.7, ELOCP33, KCTD19, CRTAM, ZNF716, SMIM31, ADGRG2, ZNF557,
LILRA6, CACNG8, NPHS1, ZNF829, RP11-208P4.1, ZNF793, GYG2P1, RP11-23E10.4, CHRNA7, CAPS, WFDC8, SPMIP5, AARD, LRRC36, FOXL2NB, LLPH, CSTL1, RPLP0P2, NR5A2, ART4, ABCC6, DNAJC5B, GEMIN6, CRPPA, TMEM236,
DYDC1, RHEX, CCDC62, MYL10, CIMIP5, RP11-52B19.10, SIGLEC11, HRH4, RASGRP3, LASP1NB, POU5F1B, ST8SIA5, RP11-1348G14.1, CFAP299, ANXA13, CDH17, LRRC74B, EYS, HMGB1P39, CEP112, CYP20A1, RP11-339B9.1, CIBAR1P2, NANOGP1, GFI1B
